Organism: Danio rerio
Source: Alliance of Genome Resources disease annotations
Evidence codes: IEA electronic annotation

Associated genes (1):
- eda (ectodysplasin A): implicated via orthology, IEA based on EDA (Hsa), Eda (Mmu)

Disease: ectodermal dysplasia 1
A hypohidrotic ectodermal dysplasia that has material basis in X-linked recessive mutation in EDA on chromosome Xq13.1.
Identifier: DOID:0111664
Synonyms: anhidrotic ectodermal dysplasia 1; anhydrotic ectodermal dysplasia 1; Christ Siemens Touraine syndrome; CST syndrome; CST syndromes; ECTD1
Parent terms: is a X-linked recessive disease; is a hypohidrotic ectodermal dysplasia
